ZXDA (zinc finger X-linked duplicated A)
Homo sapiens, ChEA3, GTEx co-expression library

Content: the 300 genes whose expression follows the factor's most closely across GTEx samples

Co-expressed genes (300):
MTX3, DET1, ZNF322, SHPRH, STAG1, ZCCHC4, ALKBH8, PRIMPOL, ZNF501, ZNF383, KRR1, CASP8AP2, ZNF17, ZZZ3, ZNF619, TAF1, ZNF84, CDKAL1, ZNF354C, IMMP2L, ATRX, SEC24B, ZNF45, LATS1, CYB5R5,
ZXDB, ZSCAN21, ATF1, ALG11, PURA, ZNF805, METTL15, FOXN3, MBTPS2, ZC3H7A, CWC22, ZNF649, SMAD4, KTN1-AS1, RAP2C-AS1, UTP23, CLCC1, FAM185A, DPH6, ZNF134, NR3C1, SMAD5, ZNF234, PTPN14, ABRAXAS1,
TRIM32, PHC3, FAM133B, MCPH1, TTC21B, CAPN7, PBRM1, LINC00630, SMAD1, ZNF699, GEMIN5, ICE1, ZNF70, FBXL4, AIMP1, BLOC1S5, ZNF527, EIF4B, ZNF343, SCAF8, RIOK2, ALG10B, PTCD2, EEA1, SMARCE1,
FOXJ2, KLHL20, ZNF283, AIRIM, CHD9, PCMTD1, AP4E1, CNBP, PUM1, ZNF644, RALGAPA1P1, TRMT61B, ZNF791, RPRD2, ZSCAN20, CEP68, SRFBP1, POLR1F, RBM43, WDR70, ZNF639, ZNF623, GLUD1P3, DTWD1, ZNF225,
MID2, PIK3CA, TGFBRAP1, LINC01376, RSL1D1, TTC33, EIF2D, RMP64, APPL1, COPS2, MBNL1, GABPA, MAP4K3, SETD7, TRPM7, TRIP11, TMEM9B-AS1, IQCH-AS1, COPE, DBR1, DDX19A, TSTD3P, RPA1, TTC27, ZNF665,
METTL16, APOOL, CUL5, EXOC4, NUP133, HCG11, ZNF197, RIF1, LSM14A, FYCO1, HMGN3-AS1, HYKK, MYNN, UBXN2A, ANO6, CDC73, FBXL19, ERCC6L2, ARID1B, DHX29, PCDHGB3, ZBTB6, NHLRC2, ZKSCAN3, ZNF573,
RRN3, ZFX, DNAJC13, CWF19L2, HELQ, ABRAXAS2, SKIC3, TEAD1, ARSK, NUP54, ZBTB8A, SSPN, GTF3C3, LIPT1, ANAPC10, VPS9D1, ZNF670-ZNF695, SCAF11, PCGF6, LAMC1-AS1, TRMT13, RRP15, DNAJC24, MTREX, WARS2,
ZNF567-DT, TTF1, DDX6, PRPF18, WDR89, FASTKD2, PDXK, UFL1, LNPEP, RAD50, RBM27, ZNF287, TIMM23B, RAB3GAP1, HOXC9, DEK, MED1, ARNT, PITPNA-AS1, TATDN1, FOXJ3, ZNF550, MED13L, ABCB7, TYW1,
NARS2, RIC1, ZNF16, EPC2, HOXC-AS1, HOXC6, KCTD18, ZNF790, NUBPL, PCDHGA6, RAB3GAP2, VEZT, ZNF148, EIF2A, B3GALNT2, PPIG, CCNG1, ZNF180, ALKBH1, BRF2, TSTD2, NOM1, HOXC5, ZNF136, ZNF347,
KIAA1143, KLHL27, FHIP2A, C11orf58, IQCE, ABCC9, KCTD13, RDH14, ETAA1, PCDHGB6, KAT6B, SETMAR, NSMCE2, ASH1L, TRAPPC11, KLHL28, EVC2, MNAT1, CTCF, ZNF26, ACVR1, TAS2R20, ICE2, CDC5L, HOXC8,
LTN1, TAMM41, ZNF224, ZNF513, ZNF155, ZNF543, OCLM, SRSF10, KIF13A, EEF1AKMT1, ANAPC1, BICRAL, SYF2, RPS6KB1, MRPS27, POLA1, MED17, WRN, UTP15, SLC7A6OS, EIF3E, KLHL9, YME1L1, BFAR, PITPNM1,
PCDHGA7, ALKBH3, XPC, STX17, PSENEN, UBE4A, ZC3H12C, ZNF773, ADPRM, HOXA7, ZNF71, EIF3A, UBE3A, ABCB10, ZNF491, EPC1, ZNF41, RECQL, MED14, UTP25, MAVS, GCFC2, STRADA, MITF, ZNF620
